# positive regulation of dendrite development (GO:1900006)

Organism: Homo sapiens
Source: miEAA, GO Annotations indirect mature

microRNAs (249):
hsa-miR-6829-3p, hsa-miR-1908-5p, hsa-miR-6506-5p, hsa-miR-202-5p, hsa-miR-548as-5p, hsa-miR-1976, hsa-miR-548y, hsa-miR-6766-5p, hsa-miR-548i, hsa-miR-3165, hsa-miR-643, hsa-miR-5197-5p, hsa-miR-548bb-5p, hsa-miR-4652-5p, hsa-miR-1-3p, hsa-miR-6891-3p, hsa-miR-548e-5p, hsa-miR-6794-3p, hsa-miR-3941, hsa-miR-6890-3p, hsa-miR-6825-5p, hsa-miR-655-5p, hsa-miR-4789-5p, hsa-miR-3907, hsa-miR-342-3p,
hsa-miR-548ay-5p, hsa-miR-8055, hsa-miR-6756-5p, hsa-miR-548o-5p, hsa-miR-330-5p, hsa-miR-92b-3p, hsa-miR-92a-3p, hsa-miR-4776-3p, hsa-miR-326, hsa-miR-8065, hsa-miR-4651, hsa-miR-30b-5p, hsa-miR-338-5p, hsa-miR-135a-5p, hsa-miR-190a-3p, hsa-miR-6510-5p, hsa-miR-7847-3p, hsa-miR-3144-5p, hsa-miR-6745, hsa-miR-3132, hsa-miR-4324, hsa-miR-548j-5p, hsa-miR-7515, hsa-miR-8485, hsa-miR-155-5p,
hsa-miR-544b, hsa-miR-24-3p, hsa-miR-6747-3p, hsa-miR-4639-3p, hsa-miR-2681-5p, hsa-miR-4768-3p, hsa-miR-4433a-3p, hsa-miR-6787-5p, hsa-miR-96-5p, hsa-miR-372-5p, hsa-miR-6731-5p, hsa-miR-335-5p, hsa-miR-3202, hsa-miR-548ap-5p, hsa-miR-6732-5p, hsa-miR-3667-3p, hsa-miR-371a-5p, hsa-miR-4436b-3p, hsa-miR-4763-3p, hsa-miR-676-3p, hsa-miR-6735-5p, hsa-miR-4312, hsa-miR-2355-3p, hsa-miR-17-5p, hsa-miR-4257,
hsa-miR-129-5p, hsa-miR-6752-5p, hsa-miR-6072, hsa-miR-3119, hsa-miR-6880-5p, hsa-miR-22-3p, hsa-miR-548h-5p, hsa-miR-181d-5p, hsa-miR-148b-3p, hsa-miR-6505-5p, hsa-miR-5197-3p, hsa-miR-4797-5p, hsa-miR-548au-5p, hsa-miR-6847-5p, hsa-miR-1279, hsa-miR-1229-5p, hsa-miR-6769a-5p, hsa-miR-767-3p, hsa-miR-660-3p, hsa-miR-766-5p, hsa-miR-548ab, hsa-miR-3191-3p, hsa-miR-8071, hsa-miR-493-5p, hsa-miR-181b-5p,
hsa-miR-215-5p, hsa-let-7b-5p, hsa-miR-6740-5p, hsa-miR-7154-3p, hsa-miR-4483, hsa-miR-8089, hsa-miR-1277-5p, hsa-miR-559, hsa-miR-4774-3p, hsa-miR-338-3p, hsa-miR-6836-5p, hsa-miR-3170, hsa-miR-6828-5p, hsa-miR-548b-5p, hsa-miR-548aq-5p, hsa-miR-223-5p, hsa-miR-34a-5p, hsa-miR-664a-3p, hsa-miR-520g-3p, hsa-miR-4524a-3p, hsa-miR-5680, hsa-miR-100-3p, hsa-miR-4284, hsa-miR-567, hsa-miR-7106-5p,
hsa-miR-101-3p, hsa-miR-4666a-5p, hsa-miR-548a-5p, hsa-miR-6724-5p, hsa-miR-1305, hsa-miR-548ak, hsa-miR-4789-3p, hsa-miR-19b-3p, hsa-miR-603, hsa-miR-3177-5p, hsa-miR-5007-3p, hsa-miR-192-5p, hsa-miR-6504-3p, hsa-miR-663a, hsa-miR-548d-5p, hsa-miR-3185, hsa-miR-3926, hsa-miR-363-5p, hsa-miR-582-5p, hsa-miR-765, hsa-miR-548w, hsa-miR-6876-5p, hsa-miR-3152-5p, hsa-miR-4667-5p, hsa-miR-4533,
hsa-miR-374a-5p, hsa-miR-561-3p, hsa-miR-6769b-5p, hsa-miR-5003-5p, hsa-miR-548ae-5p, hsa-miR-511-3p, hsa-miR-3672, hsa-miR-1266-3p, hsa-miR-377-3p, hsa-miR-3194-3p, hsa-miR-3973, hsa-miR-6842-5p, hsa-miR-520h, hsa-miR-4433b-5p, hsa-miR-6722-3p, hsa-miR-6869-5p, hsa-miR-4646-3p, hsa-miR-5590-5p, hsa-miR-6818-3p, hsa-miR-493-3p, hsa-miR-6894-5p, hsa-miR-6748-5p, hsa-miR-5691, hsa-miR-181c-5p, hsa-miR-4700-5p,
hsa-miR-943, hsa-miR-4280, hsa-miR-181a-5p, hsa-miR-4686, hsa-miR-4433a-5p, hsa-miR-5189-3p, hsa-miR-542-3p, hsa-miR-7155-5p, hsa-miR-6132, hsa-miR-1258, hsa-miR-6867-5p, hsa-miR-1293, hsa-miR-4659a-5p, hsa-miR-6727-3p, hsa-miR-548s, hsa-miR-371b-5p, hsa-miR-4476, hsa-miR-4262, hsa-miR-619-5p, hsa-miR-548c-5p, hsa-miR-548ar-5p, hsa-miR-409-5p, hsa-miR-329-3p, hsa-miR-548ad-5p, hsa-miR-6805-3p,
hsa-miR-193b-5p, hsa-miR-4279, hsa-miR-337-3p, hsa-miR-296-5p, hsa-miR-1207-5p, hsa-miR-1200, hsa-miR-637, hsa-miR-4722-3p, hsa-miR-6879-5p, hsa-miR-197-5p, hsa-miR-5011-5p, hsa-miR-3190-3p, hsa-miR-7110-5p, hsa-miR-32-5p, hsa-miR-93-5p, hsa-miR-1304-3p, hsa-miR-6791-3p, hsa-miR-376c-3p, hsa-miR-7152-5p, hsa-miR-7843-5p, hsa-miR-1909-3p, hsa-miR-362-3p, hsa-miR-1178-5p, hsa-miR-4772-3p, hsa-miR-130b-3p,
hsa-miR-4659b-5p, hsa-miR-616-5p, hsa-miR-132-3p, hsa-miR-18a-3p, hsa-miR-630, hsa-miR-6810-5p, hsa-miR-6721-5p, hsa-miR-2278, hsa-miR-607, hsa-miR-297, hsa-miR-574-5p, hsa-miR-9500, hsa-miR-6855-5p, hsa-miR-32-3p, hsa-miR-5089-5p, hsa-miR-137-3p, hsa-miR-608, hsa-miR-6828-3p, hsa-miR-373-5p, hsa-miR-6773-5p, hsa-miR-6864-3p, hsa-miR-4632-5p, hsa-miR-548am-5p, hsa-miR-3161
